spermatogenic failure 45
Homo sapiens, GenCC gene-disease validity submissions

Identifier: MONDO:0033671

Genes (1):
- DNAH2 (dynein axonemal heavy chain 2): moderate (autosomal recessive, Ambry Genetics); limited (autosomal recessive, Labcorp Genetics (formerly Invitae)) PMID:30811583; strong (autosomal recessive, PanelApp Australia) PMID:30811583
